# tnf

Organism: Homo sapiens
Source: Harmonizome dataset Phosphosite Textmining Biological Term Annotations
Set type: biological term
Association: protein-biological term associations by occurrence of biological term in abstracts of publications describing phosphosite on protein
Measurement: association by text-mining

tumor necrosis factor. This gene encodes a multifunctional proinflammatory cytokine that belongs to the tumor necrosis factor (TNF) superfamily. This cytokine is mainly secreted by macrophages. It can bind to, and thus functions through its receptors TNFRSF1A/TNFR1 and TNFRSF1B/TNFBR. This cytokine is involved in the regulation of a wide spectrum of biological processes including cell proliferation, differentiation, apoptosis, lipid metabolism, and coagulation. This cytokine has been implicated in a variety of diseases, including autoimmune diseases, insulin resistance, and cancer. Knockout studies in mice also suggested the neuroprotective function of this cytokine. [provided by RefSeq, Jul 2008] (NCBI Entrez Gene Database, 7124)

Genes (61):
- ADAM17 (ADAM metallopeptidase domain 17)
- AKT1 (AKT serine/threonine kinase 1)
- AKT2 (AKT serine/threonine kinase 2)
- APBB2 (amyloid beta precursor protein binding family B member 2)
- ARHGEF2 (Rho/Rac guanine nucleotide exchange factor 2)
- ATF1 (activating transcription factor 1)
- BMX (BMX non-receptor tyrosine kinase)
- CASP9 (caspase 9)
- CDKN1B (cyclin dependent kinase inhibitor 1B)
- CEBPB (CCAAT enhancer binding protein beta)
- CFLAR (CASP8 and FADD like apoptosis regulator)
- CHUK (component of inhibitor of nuclear factor kappa B kinase complex)
- CREB1 (cAMP responsive element binding protein 1)
- CYLD (CYLD lysine 63 deubiquitinase)
- DAB2IP (DAB2 interacting protein)
- EGFR (epidermal growth factor receptor)
- EIF2B5 (eukaryotic translation initiation factor 2B subunit epsilon)
- FOS (Fos proto-oncogene, AP-1 transcription factor subunit)
- GLO1 (glyoxalase I)
- GSK3A (glycogen synthase kinase 3 alpha)
- GSK3B (glycogen synthase kinase 3 beta)
- H2BC15 (H2B clustered histone 15)
- H3-3B (H3.3 histone B)
- H3C1 (H3 clustered histone 1)
- IKBKG (inhibitor of nuclear factor kappa B kinase regulatory subunit gamma)
- IP6K2 (inositol hexakisphosphate kinase 2)
- IRS1 (insulin receptor substrate 1)
- JUN (Jun proto-oncogene, AP-1 transcription factor subunit)
- KDR (kinase insert domain receptor)
- LCP1 (lymphocyte cytosolic protein 1)
- MAP3K3 (mitogen-activated protein kinase kinase kinase 3)
- MAP3K5 (mitogen-activated protein kinase kinase kinase 5)
- MAP3K7 (mitogen-activated protein kinase kinase kinase 7)
- MAP3K8 (mitogen-activated protein kinase kinase kinase 8)
- MAPK1 (mitogen-activated protein kinase 1)
- MAPK14 (mitogen-activated protein kinase 14)
- MAPK3 (mitogen-activated protein kinase 3)
- MAPKAPK3 (MAPK activated protein kinase 3)
- NFKB1 (nuclear factor kappa B subunit 1)
- NFKBIA (NFKB inhibitor alpha)
- NR3C1 (nuclear receptor subfamily 3 group C member 1)
- PIAS1 (protein inhibitor of activated STAT 1)
- POLR2A (RNA polymerase II subunit A)
- PRKD1 (protein kinase D1)
- RAF1 (Raf-1 proto-oncogene, serine/threonine kinase)
- REL (REL proto-oncogene, NF-kB subunit)
- RELA (RELA proto-oncogene, NF-kB subunit)
- RGS10 (regulator of G protein signaling 10)
- RPS6KA5 (ribosomal protein S6 kinase A5)
- STAT1 (signal transducer and activator of transcription 1)
- STMN1 (stathmin 1)
- TAB1 (TGF-beta activated kinase 1 (MAP3K7) binding protein 1)
- TAB2 (TGF-beta activated kinase 1 (MAP3K7) binding protein 2)
- TAB3 (TGF-beta activated kinase 1 (MAP3K7) binding protein 3)
- TAX1BP1 (Tax1 binding protein 1)
- THEMIS2 (thymocyte selection associated family member 2)
- TP53 (tumor protein p53)
- TRAF1 (TNF receptor associated factor 1)
- TRAF2 (TNF receptor associated factor 2)
- WWOX (WW domain containing oxidoreductase)
- ZFP36 (ZFP36 zinc finger CCCH-type)
